# BROUSSOCHALCONE A

Organism: Homo sapiens
Source: Probes & Drugs

Targets (7):
- XDH (xanthine dehydrogenase): biochemical pActivity 6.22
- MAOA (monoamine oxidase A): biochemical pActivity 6.14
- GDI1 (GDP dissociation inhibitor 1): biochemical pActivity 5.04
- MGAM (maltase-glucoamylase): biochemical pActivity 5.28
- PTPN1 (protein tyrosine phosphatase non-receptor type 1): biochemical pActivity 4.55
- MAOB (monoamine oxidase B): biochemical pActivity 5.15
- REP: biochemical pActivity 4.38
